# SP5 (Sp5 transcription factor) (part 8 of 8)

Organism: Homo sapiens
Source: GTRD 20.06
Method: at least one ChIP-seq meta-cluster of the factor in the promoter, -1000 to +100 bp from the transcription start site

Bound genes, continued:
ZNF890P, ZNF891, ZNF92, ZNFX1, ZNG1A, ZNG1B, ZNG1E, ZNHIT1, ZNHIT2, ZNHIT3, ZNHIT6, ZNRD2, ZNRF1, ZNRF2, ZNRF3, ZNRF3-AS1, ZP1, ZP3, ZPBP, ZPLD2P, ZPR1, ZRANB2, ZRANB2-DT, ZRANB3, ZRSR2,
ZSCAN10, ZSCAN12, ZSCAN16, ZSCAN16-AS1, ZSCAN18, ZSCAN2, ZSCAN20, ZSCAN21, ZSCAN22, ZSCAN26, ZSCAN29, ZSCAN30, ZSCAN31, ZSCAN32, ZSCAN5A, ZSCAN5A-AS1, ZSCAN9, ZSWIM1, ZSWIM3, ZSWIM4, ZSWIM5, ZSWIM6, ZSWIM7, ZSWIM8, ZSWIM9,
ZUP1, ZWILCH, ZWINT, ZXDC, ZYG11A, ZYG11B, ZYX, ZZEF1, ZZZ3
